StemCell_Upender04_23genes
Homo sapiens, GeneSigDB

Table 5 Genes significantly altered in expression in hTERT-HME +3 and located on chromosome 3 NOTE. For all of the genes in this table  the P value associated with the approximate z-test of the chromosome transfer clone expression ratio compared with the parental clone expression ratio was <0.0001. This table shows the summary of genes up- or down-regulated (>2.0 and <0.5  respectively) in the hTERT-HME +3 cell line that reside on chromosome 3. The ratio value  chromosome map location  name  and description are given for each gene

Tissue: Stem Cell
Study organism: Human
Platform: Custom cDNA Array
Source paper: PMID 15466185, Table51

Genes (18):
- STAB1 (stabilin 1)
- PFKFB4 (6-phosphofructo-2-kinase/fructose-2,6-biphosphatase 4)
- PLOD2 (procollagen-lysine,2-oxoglutarate 5-dioxygenase 2)
- TGFBR2 (transforming growth factor beta receptor 2)
- CELSR3 (cadherin EGF LAG seven-pass G-type receptor 3)
- ECT2 (epithelial cell transforming 2)
- SLC6A6 (solute carrier family 6 member 6)
- MYLK (myosin light chain kinase)
- NR1D2 (nuclear receptor subfamily 1 group D member 2)
- SLC26A6 (solute carrier family 26 member 6)
- PROS1 (protein S)
- MCM2 (minichromosome maintenance complex component 2)
- GBE1 (1,4-alpha-glucan branching enzyme 1)
- TAFAZZIN (tafazzin, phospholipid-lysophospholipid transacylase)
- CLDN1 (claudin 1)
- RFC4 (replication factor C subunit 4)
- XYLB (xylulokinase)
- PLCD1 (phospholipase C delta 1)
